# PMC12486367-Supplementary_Data2.pdf-254-MAZ_MAZ

Organism: Homo sapiens
Source: Harmonizome dataset Rummagene Transcription Factor Associations 2026
Set type: transcription factor
Association: gene-transcription factor associations from automated text-mining of biomedical literature
Measurement: association by text-mining

Genes (59):
- KIF13A (kinesin family member 13A)
- NAPG (NSF attachment protein gamma)
- CNPPD1 (cyclin Pas1/PHO80 domain containing 1)
- SLC35F5 (solute carrier family 35 member F5)
- EOGT (EGF domain specific O-linked N-acetylglucosamine transferase)
- CHPF2 (chondroitin polymerizing factor 2)
- ECI1 (enoyl-CoA delta isomerase 1)
- TBC1D4 (TBC1 domain family member 4)
- DMWD (DM1 locus, WD repeat containing)
- THOC5 (THO complex subunit 5)
- PPM1M (protein phosphatase, Mg2+/Mn2+ dependent 1M)
- SSC5D (scavenger receptor cysteine rich family member with 5 domains)
- LARP1 (La ribonucleoprotein 1, translational regulator)
- CDKN1C (cyclin dependent kinase inhibitor 1C)
- TPGS1 (tubulin polyglutamylase complex subunit 1)
- IMPA2 (inositol monophosphatase 2)
- DPYD (dihydropyrimidine dehydrogenase)
- TSPYL2 (TSPY like 2)
- SLC26A5 (solute carrier family 26 member 5)
- KDM3B (lysine demethylase 3B)
- CARD16 (caspase recruitment domain family member 16)
- HERC4 (HECT and RLD domain containing E3 ubiquitin protein ligase 4)
- PRR14L (proline rich 14 like)
- FAM89B (family with sequence similarity 89 member B)
- SKIC3 (SKI3 subunit of superkiller complex)
- ITPR3 (inositol 1,4,5-trisphosphate receptor type 3)
- EML3 (EMAP like 3)
- HEXB (hexosaminidase subunit beta)
- SLC40A1 (solute carrier family 40 member 1)
- TMEM129 (transmembrane protein 129, E3 ubiquitin ligase)
- PELP1 (proline, glutamate and leucine rich protein 1)
- ITGAX (integrin subunit alpha X)
- TCF7L1 (transcription factor 7 like 1)
- KAZN (kazrin, periplakin interacting protein)
- DTX4 (deltex E3 ubiquitin ligase 4)
- PCDH17 (protocadherin 17)
- FLNB (filamin B)
- PBXIP1 (PBX homeobox interacting protein 1)
- ZNF609 (zinc finger protein 609)
- CTSO (cathepsin O)
- AGPAT1 (1-acylglycerol-3-phosphate O-acyltransferase 1)
- SIRT1 (sirtuin 1)
- PLEKHG3 (pleckstrin homology and RhoGEF domain containing G3)
- NCOR2 (nuclear receptor corepressor 2)
- FOXJ3 (forkhead box J3)
- TSPAN17 (tetraspanin 17)
- DDIT4 (DNA damage inducible transcript 4)
- PON3 (paraoxonase 3)
- EIF4E3 (eukaryotic translation initiation factor 4E family member 3)
- TRIM8 (tripartite motif containing 8)
- TXN2 (thioredoxin 2)
- UBE2D4 (ubiquitin conjugating enzyme E2 D4)
- SGPP2 (sphingosine-1-phosphate phosphatase 2)
- RAC2 (Rac family small GTPase 2)
- TMEM125 (transmembrane protein 125)
- MZF1 (myeloid zinc finger 1)
- TOX (thymocyte selection associated high mobility group box)
- PTPN23 (protein tyrosine phosphatase non-receptor type 23)
- FMNL2 (formin like 2)

Study: PMC12486367
